Kinase: PEAK1 (pseudopodium enriched atypical kinase 1)
Organism: Homo sapiens
Source: KEA3, HIPPIE library
Content: binding partners from HIPPIE

Interacting proteins (29):
SORT1 XRCC5 MTNR1B EGLN3 PTPRK PPP1CA PPP1R3A PEAK1 CDH1 SHC1 AURKA PCDHB11 CRKL LAMP1 EZR ESR2 NCK2 BCAR1 TOR1AIP1 TGOLN2 TOMM20 CARD8 VWA5A DQX1 SH2D2A
CRK PPP1CC BBS7 GRB2
